endodermal sinus tumor
Drosophila melanogaster, Alliance of Genome Resources disease annotations

A germ cell cancer that has material basis in cells that line the yolk sac of the embryo.

Identifier: DOID:1911
Synonyms: endodermal sinus tumors; endodermal sinus tumour; hepatoid yolk sac tumour; infantile embryonal carcinoma; yolk sac neoplasm; yolk sac tumor
Parent terms: is a mixed cell type cancer; is a germ cell cancer; is a germ cell and embryonal cancer; is a Mesonephroma
Evidence codes: IEA electronic annotation

Associated genes (3):
- salm (spalt major): marker via orthology, IEA based on SALL4 (Hsa)
- arm (armadillo): marker via orthology, IEA based on CTNNB1 (Hsa)
- salr (spalt-related): marker via orthology, IEA based on SALL4 (Hsa)
